GO term: positive regulation of regulation of ascospore wall (1->3)-beta-D-glucan biosynthetic process
Species: Candida dubliniensis CD36
Database: Gene Ontology annotations
Description: Any process that activates or increases the frequency, rate or extent of ascospore wall (1->3)-beta-D-glucan biosynthetic process.
Identifier: GO:0140748
Parent terms: is a regulation of ascospore wall (1->3)-beta-D-glucan biosynthetic process; is a positive regulation of (1->3)-beta-D-glucan biosynthetic process; is a positive regulation of cell cycle process; is a positive regulation of reproductive process
Regulates: positively regulates ascospore wall (1->3)-beta-D-glucan biosynthetic process
Aspect: biological process
Evidence codes: IEA electronic annotation

Genes annotated directly (2):
- RHO1 (Rho family GTPase): acts upstream of or within, IEA
- ROM2 (Rho family guanine nucleotide exchange factor): acts upstream of or within, IEA
